Organism: Homo sapiens
Source: Human Reference Atlas ASCT+B tables
Organ: uterus
References: https://doi.org/10.1101/2021.01.02.425073

Gene markers (4):
EPCAM, PAEP, CXCL8, SCGB2A2

Cell type: glandular epithelial cell, uterus
Located in: stratum basalis; endometrium glandular epithelium
